GO term: thiamine pyrophosphate binding
Species: Arabidopsis thaliana
Database: Gene Ontology annotations
Description: Binding to thiamine pyrophosphate, the diphosphoric ester of thiamine. Acts as a coenzyme of several (de)carboxylases, transketolases, and alpha-oxoacid dehydrogenases.
Identifier: GO:0030976
Synonyms: aneurine pyrophosphate binding; cocarboxylase binding; diphosphothiamin binding; thiamin pyrophosphate binding; TPP binding
Parent terms: is a vitamin binding; is a anion binding; is a cation binding; is a quaternary ammonium group binding; is a heterocyclic compound binding; is a sulfur compound binding
Aspect: molecular function
Evidence codes: IBA biological aspect of ancestor; IEA electronic annotation

Genes annotated directly (1):
- AT5G17380 (Thiamine pyrophosphate dependent pyruvate decarboxylase family protein): enables, IEA; IBA

Genes annotated directly: enables, IEA (8):
AT3G55410, AT4G33070, AT5G01320, AT5G65750, CSR1, PDC2, PDC3, PHYLLO
